epithelial cell differentiation
Homo sapiens, Gene Ontology annotations

The process in which a relatively unspecialized cell acquires specialized features of an epithelial cell, any of the cells making up an epithelium.

Identifier: GO:0030855
Parent terms: is a cell differentiation; part of epithelium development
Child terms with annotated genes: epithelial cell development (109); columnar/cuboidal epithelial cell differentiation (42); epidermal cell differentiation (129); polarized epithelial cell differentiation (13); leading edge cell differentiation (1); epithelial cell differentiation involved in kidney development (30); enteroendocrine cell differentiation (20); endothelial cell differentiation (68); Sertoli cell differentiation (12); granulosa cell differentiation (2); mesenchymal to epithelial transition (14); lung epithelial cell differentiation (5); mammary gland epithelial cell differentiation (9); epithelial cell differentiation involved in prostate gland development (1); lens fiber cell differentiation (20); hepatocyte differentiation (10); epithelial cell fate commitment (10)
Aspect: biological process
Further genes annotated only to more specific terms: 349
Evidence codes: IBA biological aspect of ancestor; IDA direct assay; IEA electronic annotation; IEP expression pattern; ISS sequence or structural similarity; NAS non-traceable author statement; TAS traceable author statement

Genes annotated directly (46):
- ACADVL (acyl-CoA dehydrogenase very long chain): involved in, IEP (results in acquisition of features of enterocyte of epithelium of small intestine) PMID:21492153
- ACTL8 (actin like 8): involved in, IEP (results in acquisition of features of enterocyte of epithelium of small intestine) PMID:21492153
- AKR1C1 (aldo-keto reductase family 1 member C1): involved in, IDA (results in acquisition of features of enterocyte of epithelium of small intestine) PMID:21492153
- AKR1C2 (aldo-keto reductase family 1 member C2): involved in, IEP (results in acquisition of features of enterocyte of epithelium of small intestine) PMID:21492153
- ALDOC (aldolase, fructose-bisphosphate C): involved in, IEP (results in acquisition of features of enterocyte of epithelium of small intestine) PMID:21492153
- ANXA4 (annexin A4): involved in, IEP (results in acquisition of features of enterocyte of epithelium of small intestine) PMID:21492153
- ANXA7 (annexin A7): involved in, IEP (results in acquisition of features of enterocyte of epithelium of small intestine) PMID:21492153
- BDH2 (3-hydroxybutyrate dehydrogenase 2): involved in, IDA (results in acquisition of features of enterocyte of epithelium of small intestine) PMID:21492153
- CASP6 (caspase 6): involved in, IEP (results in acquisition of features of enterocyte of epithelium of small intestine) PMID:21492153
- CBR1 (carbonyl reductase 1): involved in, IEP (results in acquisition of features of enterocyte of epithelium of small intestine) PMID:21492153
- CDHR2 (cadherin related family member 2): involved in, IDA PMID:12117771; IBA
- CDK1 (cyclin dependent kinase 1): involved in, IEP (results in acquisition of features of enterocyte of epithelium of small intestine) PMID:21492153
- CES1 (carboxylesterase 1): involved in, IDA (results in acquisition of features of enterocyte of epithelium of small intestine) PMID:21492153
- CNN3 (calponin 3): involved in, IEP (results in acquisition of features of enterocyte of epithelium of small intestine) PMID:21492153
- CPT1A (carnitine palmitoyltransferase 1A): involved in, IEP (results in acquisition of features of enterocyte of epithelium of small intestine) PMID:21492153
- CTSB (cathepsin B): involved in, IEP (results in acquisition of features of enterocyte of epithelium of small intestine) PMID:21492153
- DHRS9 (dehydrogenase/reductase 9): involved in, NAS PMID:11304534
- DMBT1 (deleted in malignant brain tumors 1): involved in, NAS PMID:14676191; TAS PMID:14732920
- DNPH1 (2'-deoxynucleoside 5'-phosphate N-hydrolase 1): involved in, IEP (results in acquisition of features of enterocyte of epithelium of small intestine) PMID:21492153
- EHF (ETS homologous factor): involved in, IEP PMID:10644770
- FN3K (fructosamine 3 kinase): involved in, IEP (results in acquisition of features of enterocyte of epithelium of small intestine) PMID:21492153
- GSTA1 (glutathione S-transferase alpha 1): involved in, IEP (results in acquisition of features of enterocyte of epithelium of small intestine) PMID:21492153
- GSTA2 (glutathione S-transferase alpha 2): involved in, IEP (results in acquisition of features of enterocyte of epithelium of small intestine) PMID:21492153
- GSTK1 (glutathione S-transferase kappa 1): involved in, IEP (results in acquisition of features of enterocyte of epithelium of small intestine) PMID:21492153
- HNRNPH3 (heterogeneous nuclear ribonucleoprotein H3): involved in, IEP (results in acquisition of features of enterocyte of epithelium of small intestine) PMID:21492153
- KRT4 (keratin 4): involved in, ISS; IEA
- LGALS3 (galectin 3): involved in, IEP (results in acquisition of features of enterocyte of epithelium of small intestine) PMID:21492153
- PCNA (proliferating cell nuclear antigen): involved in, IEP (results in acquisition of features of enterocyte of epithelium of small intestine) PMID:21492153
- PGK1 (phosphoglycerate kinase 1): involved in, IEP (results in acquisition of features of enterocyte of epithelium of small intestine) PMID:21492153
- PIH1D1 (PIH1 domain containing 1): involved in, IEP PMID:21492153
- PTER (phosphotriesterase related): involved in, IEP (results in acquisition of features of enterocyte of epithelium of small intestine) PMID:21492153
- RHCG (Rh family C glycoprotein): involved in, NAS PMID:12204676
- SPINK5 (serine peptidase inhibitor Kazal type 5): involved in, TAS PMID:12915442
- SULT1B1 (sulfotransferase family 1B member 1): involved in, IEP (results in acquisition of features of enterocyte of epithelium of small intestine) PMID:21492153
- TAGLN (transgelin): involved in, IDA (results in acquisition of features of enterocyte of epithelium of small intestine) PMID:21492153
- TAGLN2 (transgelin 2): involved in, IDA (results in acquisition of features of enterocyte of epithelium of small intestine) PMID:21492153
- TGFB2 (transforming growth factor beta 2): acts upstream of, IDA (occurs in dental pulp cell) PMID:18358889
- TOLLIP (toll interacting protein): involved in, IEP (results in acquisition of features of enterocyte of epithelium of small intestine) PMID:21492153
- TPP1 (tripeptidyl peptidase 1): involved in, IEP (results in acquisition of features of enterocyte of epithelium of small intestine) PMID:21492153
- TST (thiosulfate sulfurtransferase): involved in, IDA (results in acquisition of features of enterocyte of epithelium of small intestine) PMID:21492153
- UPK1A (uroplakin 1A): involved in, IDA PMID:10514386
- UPK1B (uroplakin 1B): involved in, IDA PMID:10514386
- UPK2 (uroplakin 2): involved in, IDA PMID:10514386; IBA
- UPK3A (uroplakin 3A): involved in, IDA PMID:10514386
- VDAC1 (voltage dependent anion channel 1): involved in, IEP (results in acquisition of features of enterocyte of epithelium of small intestine) PMID:21492153
- VIL1 (villin 1): involved in, IEP (results in acquisition of features of enterocyte of epithelium of small intestine) PMID:21492153

Genes annotated directly: involved in, IBA (29):
- KRT19 (keratin 19)
- KRT9 (keratin 9)
- KRT20 (keratin 20)
- GATA6 (GATA binding protein 6)
- KRT38 (keratin 38)
- KRT33B (keratin 33B)
- KRT23 (keratin 23)
- KRT28 (keratin 28)
- DLX3 (distal-less homeobox 3)
- DCHS2 (dachsous cadherin-related 2)
- KRT32 (keratin 32)
- KRT39 (keratin 39)
- KRT13 (keratin 13)
- KRT26 (keratin 26)
- KRT36 (keratin 36)
- KRT24 (keratin 24)
- KRT35 (keratin 35)
- KRT37 (keratin 37)
- KRT27 (keratin 27)
- FAT4 (FAT atypical cadherin 4)
- KRT34 (keratin 34)
- KRT12 (keratin 12)
- KRT15 (keratin 15)
- KRT25 (keratin 25)
- KRT33A (keratin 33A)
- KRT17 (keratin 17)
- KRT40 (keratin 40)
- KRT31 (keratin 31)
- LOC100653049 (keratin, type I cuticular Ha4)

Genes annotated directly: involved in, IEA (7):
EPHA2, MSI1, CD63, COL4A1, SLC9A2, NRBP1, ST14

Genes annotated directly: involved in, ISS (8):
- FGFR2 (fibroblast growth factor receptor 2)
- KRT3 (keratin 3)
- PPARG (peroxisome proliferator activated receptor gamma)
- SIX1 (SIX homeobox 1)
- TBX1 (T-box transcription factor 1)
- TCF21 (transcription factor 21)
- VEGFA (vascular endothelial growth factor A)
- WT1 (WT1 transcription factor)
